Organism: Mus musculus
Source: MSigDB 2026.2.Mm, GO biological process

Members (9):
Apoa2, Adipoq, Lamtor1, Washc1, Mpo, Scp2, Lrp1, Apoc3, Commd1

Gene list: GOBP_REGULATION_OF_CHOLESTEROL_IMPORT
regulation of cholesterol import
Exact source: GO:0060620
